L-glutamate gamma-semialdehyde dehydrogenase (NAD+) activity
Macaca mulatta, Gene Ontology annotations

L-glutamate 5-semialdehyde + NAD+ + H2O = L-glutamate + NADH + 2 H+.

Identifier: GO:0003842
Parent terms: is a aldehyde dehydrogenase (NAD+) activity
Aspect: molecular function
Evidence codes: IBA biological aspect of ancestor; IEA electronic annotation

Genes annotated directly (2):
- ALDH4A1 (aldehyde dehydrogenase 4 family member A1): enables, IEA; IBA
- TAS1R2 (taste 1 receptor member 2): enables, IBA
